# TRPV1 antagonist 10

Organism: Homo sapiens
Source: Probes & Drugs

Targets (10):
- KMT2A (lysine methyltransferase 2A): biochemical pActivity 4.9
- MAPT (microtubule associated protein tau): biochemical pActivity 4.95
- MEN1 (menin 1): biochemical pActivity 4.9
- NFKB1 (nuclear factor kappa B subunit 1): biochemical pActivity 6.94
- NFKB2 (nuclear factor kappa B subunit 2): biochemical pActivity 6.94
- NPC1 (NPC intracellular cholesterol transporter 1): biochemical pActivity 6.4
- RAB9A (RAB9A, member RAS oncogene family): biochemical pActivity 7.0
- RELA (RELA proto-oncogene, NF-kB subunit): biochemical pActivity 6.94
- RORC (RAR related orphan receptor C): biochemical pActivity 4.8
- SMN1 (survival of motor neuron 1, telomeric): biochemical pActivity 5.6
